microRNA set: lung development (GO:0030324)
Species: Homo sapiens
Database: miEAA, GO Annotations indirect mature

microRNAs (467):
hsa-let-7a-3p, hsa-let-7a-5p, hsa-let-7b-3p, hsa-let-7b-5p, hsa-let-7c-5p, hsa-let-7d-5p, hsa-let-7e-5p, hsa-let-7f-1-3p, hsa-let-7f-5p, hsa-let-7g-5p, hsa-let-7i-5p, hsa-miR-1-3p, hsa-miR-1-5p, hsa-miR-101-3p, hsa-miR-101-5p, hsa-miR-106a-5p, hsa-miR-106b-5p, hsa-miR-107, hsa-miR-1207-5p, hsa-miR-1208, hsa-miR-1225-3p, hsa-miR-1226-3p, hsa-miR-1228-3p, hsa-miR-1233-3p, hsa-miR-124-3p,
hsa-miR-1244, hsa-miR-1249-5p, hsa-miR-1252-3p, hsa-miR-1255a, hsa-miR-1255b-5p, hsa-miR-125a-3p, hsa-miR-125a-5p, hsa-miR-125b-5p, hsa-miR-126-3p, hsa-miR-126-5p, hsa-miR-1273h-5p, hsa-miR-1277-5p, hsa-miR-1279, hsa-miR-1287-5p, hsa-miR-1292-3p, hsa-miR-1293, hsa-miR-133a-3p, hsa-miR-133b, hsa-miR-134-5p, hsa-miR-136-3p, hsa-miR-138-5p, hsa-miR-140-5p, hsa-miR-141-5p, hsa-miR-144-5p, hsa-miR-145-5p,
hsa-miR-1468-3p, hsa-miR-1471, hsa-miR-147a, hsa-miR-148b-3p, hsa-miR-149-3p, hsa-miR-150-5p, hsa-miR-155-5p, hsa-miR-15a-5p, hsa-miR-15b-5p, hsa-miR-16-1-3p, hsa-miR-16-5p, hsa-miR-17-5p, hsa-miR-181a-5p, hsa-miR-182-5p, hsa-miR-1827, hsa-miR-185-5p, hsa-miR-186-5p, hsa-miR-190a-3p, hsa-miR-1913, hsa-miR-192-3p, hsa-miR-192-5p, hsa-miR-193a-5p, hsa-miR-193b-3p, hsa-miR-195-5p, hsa-miR-198,
hsa-miR-199a-3p, hsa-miR-199a-5p, hsa-miR-199b-3p, hsa-miR-199b-5p, hsa-miR-19a-3p, hsa-miR-19a-5p, hsa-miR-19b-1-5p, hsa-miR-19b-2-5p, hsa-miR-19b-3p, hsa-miR-200b-3p, hsa-miR-200c-3p, hsa-miR-202-3p, hsa-miR-203a-3p, hsa-miR-205-3p, hsa-miR-205-5p, hsa-miR-206, hsa-miR-20a-5p, hsa-miR-20b-5p, hsa-miR-21-5p, hsa-miR-2116-3p, hsa-miR-215-5p, hsa-miR-218-5p, hsa-miR-219b-3p, hsa-miR-221-5p, hsa-miR-222-3p,
hsa-miR-223-5p, hsa-miR-23a-5p, hsa-miR-23b-5p, hsa-miR-2681-5p, hsa-miR-26a-5p, hsa-miR-26b-5p, hsa-miR-296-5p, hsa-miR-297, hsa-miR-299-3p, hsa-miR-29a-3p, hsa-miR-29b-3p, hsa-miR-29c-3p, hsa-miR-300, hsa-miR-302a-3p, hsa-miR-302b-3p, hsa-miR-302c-3p, hsa-miR-302d-3p, hsa-miR-302e, hsa-miR-302f, hsa-miR-30b-3p, hsa-miR-30c-1-3p, hsa-miR-30c-2-3p, hsa-miR-31-5p, hsa-miR-3117-5p, hsa-miR-3121-5p,
hsa-miR-3122, hsa-miR-3123, hsa-miR-3124-3p, hsa-miR-3126-5p, hsa-miR-3140-3p, hsa-miR-3150b-3p, hsa-miR-3156-5p, hsa-miR-3163, hsa-miR-3170, hsa-miR-3173-3p, hsa-miR-3176, hsa-miR-3187-3p, hsa-miR-320a-3p, hsa-miR-324-3p, hsa-miR-329-3p, hsa-miR-330-3p, hsa-miR-331-3p, hsa-miR-335-3p, hsa-miR-335-5p, hsa-miR-342-5p, hsa-miR-34a-5p, hsa-miR-34b-3p, hsa-miR-361-5p, hsa-miR-362-3p, hsa-miR-363-3p,
hsa-miR-363-5p, hsa-miR-3646, hsa-miR-3650, hsa-miR-3652, hsa-miR-3661, hsa-miR-3662, hsa-miR-3663-5p, hsa-miR-3664-3p, hsa-miR-3680-3p, hsa-miR-3681-5p, hsa-miR-3682-3p, hsa-miR-3689a-3p, hsa-miR-3689b-3p, hsa-miR-3689c, hsa-miR-3689d, hsa-miR-369-3p, hsa-miR-3691-5p, hsa-miR-3714, hsa-miR-372-3p, hsa-miR-373-3p, hsa-miR-374a-5p, hsa-miR-374b-3p, hsa-miR-374b-5p, hsa-miR-377-3p, hsa-miR-378a-3p,
hsa-miR-378a-5p, hsa-miR-381-3p, hsa-miR-383-5p, hsa-miR-3913-3p, hsa-miR-3913-5p, hsa-miR-3922-3p, hsa-miR-3924, hsa-miR-3925-5p, hsa-miR-3927-3p, hsa-miR-3929, hsa-miR-3934-5p, hsa-miR-3941, hsa-miR-3973, hsa-miR-409-5p, hsa-miR-410-3p, hsa-miR-421, hsa-miR-423-3p, hsa-miR-424-5p, hsa-miR-4260, hsa-miR-4263, hsa-miR-4264, hsa-miR-4266, hsa-miR-429, hsa-miR-4313, hsa-miR-433-3p,
hsa-miR-4430, hsa-miR-4432, hsa-miR-4433a-3p, hsa-miR-4433b-3p, hsa-miR-4435, hsa-miR-4451, hsa-miR-4455, hsa-miR-4457, hsa-miR-4458, hsa-miR-4464, hsa-miR-4478, hsa-miR-4480, hsa-miR-4483, hsa-miR-4497, hsa-miR-4500, hsa-miR-4501, hsa-miR-4505, hsa-miR-450a-1-3p, hsa-miR-450a-2-3p, hsa-miR-450b-5p, hsa-miR-451b, hsa-miR-452-5p, hsa-miR-4524a-5p, hsa-miR-4524b-5p, hsa-miR-4632-3p,
hsa-miR-4640-5p, hsa-miR-4643, hsa-miR-4649-3p, hsa-miR-4651, hsa-miR-4652-3p, hsa-miR-466, hsa-miR-4662a-5p, hsa-miR-4664-5p, hsa-miR-4666a-3p, hsa-miR-4666a-5p, hsa-miR-4668-5p, hsa-miR-4676-3p, hsa-miR-4685-5p, hsa-miR-4689, hsa-miR-4695-5p, hsa-miR-4698, hsa-miR-4701-5p, hsa-miR-4703-3p, hsa-miR-4709-5p, hsa-miR-4710, hsa-miR-4713-5p, hsa-miR-4716-3p, hsa-miR-4719, hsa-miR-4722-5p, hsa-miR-4723-5p,
hsa-miR-4726-5p, hsa-miR-4727-5p, hsa-miR-4728-5p, hsa-miR-4735-5p, hsa-miR-4736, hsa-miR-4742-3p, hsa-miR-4747-5p, hsa-miR-4748, hsa-miR-4755-3p, hsa-miR-4757-5p, hsa-miR-4763-3p, hsa-miR-4764-5p, hsa-miR-4768-3p, hsa-miR-4768-5p, hsa-miR-4769-3p, hsa-miR-4779, hsa-miR-4781-3p, hsa-miR-4784, hsa-miR-4787-3p, hsa-miR-4789-3p, hsa-miR-4789-5p, hsa-miR-483-3p, hsa-miR-484, hsa-miR-485-5p, hsa-miR-489-3p,
hsa-miR-495-3p, hsa-miR-497-5p, hsa-miR-5007-3p, hsa-miR-5011-5p, hsa-miR-503-5p, hsa-miR-504-5p, hsa-miR-507, hsa-miR-510-5p, hsa-miR-512-5p, hsa-miR-514a-3p, hsa-miR-514b-3p, hsa-miR-515-5p, hsa-miR-5193, hsa-miR-5196-5p, hsa-miR-519d-5p, hsa-miR-519e-5p, hsa-miR-520a-3p, hsa-miR-520b-3p, hsa-miR-520c-3p, hsa-miR-520d-3p, hsa-miR-520d-5p, hsa-miR-520e-3p, hsa-miR-520g-3p, hsa-miR-520h, hsa-miR-524-5p,
hsa-miR-532-3p, hsa-miR-541-3p, hsa-miR-548aj-5p, hsa-miR-548aw, hsa-miR-548az-5p, hsa-miR-548f-5p, hsa-miR-548g-5p, hsa-miR-548s, hsa-miR-548t-5p, hsa-miR-548u, hsa-miR-548x-5p, hsa-miR-557, hsa-miR-5572, hsa-miR-5582-5p, hsa-miR-5587-5p, hsa-miR-5589-3p, hsa-miR-567, hsa-miR-568, hsa-miR-5682, hsa-miR-5688, hsa-miR-5690, hsa-miR-5692a, hsa-miR-5692b, hsa-miR-5692c, hsa-miR-5694,
hsa-miR-5695, hsa-miR-5697, hsa-miR-5698, hsa-miR-574-5p, hsa-miR-576-5p, hsa-miR-5787, hsa-miR-588, hsa-miR-595, hsa-miR-598-5p, hsa-miR-599, hsa-miR-603, hsa-miR-605-3p, hsa-miR-608, hsa-miR-6131, hsa-miR-6134, hsa-miR-615-3p, hsa-miR-622, hsa-miR-631, hsa-miR-640, hsa-miR-646, hsa-miR-647, hsa-miR-6507-3p, hsa-miR-6508-3p, hsa-miR-6513-5p, hsa-miR-654-5p,
hsa-miR-660-3p, hsa-miR-665, hsa-miR-670-5p, hsa-miR-6724-5p, hsa-miR-6737-5p, hsa-miR-6740-5p, hsa-miR-6744-3p, hsa-miR-6744-5p, hsa-miR-6745, hsa-miR-6747-3p, hsa-miR-6747-5p, hsa-miR-6748-5p, hsa-miR-675-3p, hsa-miR-6756-5p, hsa-miR-6757-3p, hsa-miR-6759-5p, hsa-miR-6766-5p, hsa-miR-6769a-5p, hsa-miR-6769b-5p, hsa-miR-6773-5p, hsa-miR-6778-3p, hsa-miR-6779-5p, hsa-miR-6780a-5p, hsa-miR-6785-5p, hsa-miR-6788-5p,
hsa-miR-6790-3p, hsa-miR-6793-3p, hsa-miR-6793-5p, hsa-miR-6794-5p, hsa-miR-6797-5p, hsa-miR-6799-5p, hsa-miR-6807-5p, hsa-miR-6808-5p, hsa-miR-6812-5p, hsa-miR-6814-5p, hsa-miR-6815-5p, hsa-miR-6817-3p, hsa-miR-6817-5p, hsa-miR-6818-5p, hsa-miR-6819-5p, hsa-miR-6821-3p, hsa-miR-6825-5p, hsa-miR-6831-5p, hsa-miR-6832-5p, hsa-miR-6833-3p, hsa-miR-6837-5p, hsa-miR-6838-5p, hsa-miR-6840-3p, hsa-miR-6842-3p, hsa-miR-6843-3p,
hsa-miR-6845-3p, hsa-miR-6848-3p, hsa-miR-6849-5p, hsa-miR-6851-5p, hsa-miR-6855-5p, hsa-miR-6858-5p, hsa-miR-6865-5p, hsa-miR-6867-5p, hsa-miR-6870-3p, hsa-miR-6870-5p, hsa-miR-6871-3p, hsa-miR-6871-5p, hsa-miR-6873-3p, hsa-miR-6873-5p, hsa-miR-6875-5p, hsa-miR-6878-3p, hsa-miR-6879-5p, hsa-miR-6881-3p, hsa-miR-6882-3p, hsa-miR-6883-5p, hsa-miR-6884-5p, hsa-miR-6886-5p, hsa-miR-6887-3p, hsa-miR-6891-5p, hsa-miR-6893-5p,
hsa-miR-6894-5p, hsa-miR-6895-3p, hsa-miR-7-1-3p, hsa-miR-7-2-3p, hsa-miR-7106-5p, hsa-miR-7108-3p, hsa-miR-7110-3p, hsa-miR-7111-5p, hsa-miR-7113-5p, hsa-miR-7150, hsa-miR-7160-5p, hsa-miR-7161-5p, hsa-miR-7162-3p, hsa-miR-718, hsa-miR-744-5p, hsa-miR-758-3p, hsa-miR-760, hsa-miR-764, hsa-miR-765, hsa-miR-7854-3p, hsa-miR-8064, hsa-miR-8070, hsa-miR-8073, hsa-miR-8485, hsa-miR-873-5p,
hsa-miR-877-3p, hsa-miR-877-5p, hsa-miR-887-5p, hsa-miR-888-5p, hsa-miR-892c-3p, hsa-miR-9-5p, hsa-miR-92a-2-5p, hsa-miR-92a-3p, hsa-miR-92b-3p, hsa-miR-93-5p, hsa-miR-940, hsa-miR-942-3p, hsa-miR-942-5p, hsa-miR-95-5p, hsa-miR-9500, hsa-miR-98-3p, hsa-miR-98-5p
